microRNA set: viral RNA genome replication (GO:0039694)
Species: Rattus norvegicus
Database: miEAA, GO Annotations indirect mature

microRNAs (1):
rno-miR-133a-5p
